Organism: Xenopus tropicalis
Source: Gene Ontology annotations
Aspect: cellular component
Evidence codes: IBA biological aspect of ancestor; IEA electronic annotation

Genes annotated directly: located in, IEA (11):
MGC75872, rab11b, appl1, rab14, rab11b.2, mtor, rab43, rab11a, rab20, rab7b, snx3

Genes annotated directly: is active in, IBA (8):
chrna2 rab11fip5 rab32 rab34 rab38 rab7a rab9a rab9b

Further genes annotated to more specific terms (19):
- pikfyve (phosphoinositide kinase, FYVE finger containing)
- rab23 (RAB23, member RAS oncogene family)
- slc48a1 (solute carrier family 48 (heme transporter), member 1)
- vamp7
- rab8a (RAB8A, member RAS oncogene family)
- dnm1 (dynamin 1)
- pip4p2 (phosphatidylinositol-4,5-bisphosphate 4-phosphatase 2)
- syt7 (synaptotagmin 7)
- inpp5b (inositol polyphosphate-5-phosphatase B)
- appl2 (adaptor protein, phosphotyrosine interacting with PH domain and leucine zipper 2)
- slc15a2 (solute carrier family 15 member 2)
- rab8b (RAB8B, member RAS oncogene family)
- rab22a (RAB22A, member RAS oncogene family)
- slc11a1 (solute carrier family 11 member 1)
- ocrl (oculocerebrorenal syndrome of Lowe)
- rab31 (RAB31, member RAS oncogene family)
- dnm2 (dynamin 2)
- pip4p1 (phosphatidylinositol-4,5-bisphosphate 4-phosphatase 1)
- rab10 (RAB10, member RAS oncogene family)

GO term: phagocytic vesicle
A membrane-bounded intracellular vesicle that arises from the ingestion of particulate material by phagocytosis.
Identifier: GO:0045335
Synonyms: phagosome
Parent terms: is a endocytic vesicle
Child terms with annotated genes: phagocytic vesicle membrane (26)
